Relations of Homo sapiens NOP53 in curated interaction databases, through Pathway Commons

NOP53 interacts with ABT1 (BioGRID) [PMID 33961781]; ADARB1 (BioGRID) [PMID 33961781]; APEX1 (BioGRID) [PMID 34079125]; ARL4D (BioGRID) [PMID 35844135]; ATM (BioGRID) [PMID 27829214]; AURKA (IntAct/BioGRID) [PMID 32707033, 32989298]; AURKAIP1 (IntAct/BioGRID) [PMID 29568061]; AURKB (IntAct/BioGRID) [PMID 32707033]; BCR (IntAct/BioGRID) [PMID 32707033]; BET1 (IntAct/BioGRID) [PMID 29568061]; BIRC3 (BioGRID) [PMID 30948266]; BRD4 (BioGRID) [PMID 30554943]; BRIX1 (IntAct/BioGRID) [PMID 28514442, 33961781]; C1QBP (IntAct/BioGRID) [PMID 28514442, 33961781]; CAND1 (BioGRID) [PMID 21145461]; CANX (IntAct/BioGRID) [PMID 29568061]; CASC3 (BioGRID) [PMID 33961781]; CASQ2 (IntAct/BioGRID) [PMID 26186194, 28514442, 33961781]; CCDC136 (BioGRID) [PMID 32296183]; CCDC137 (IntAct/BioGRID) [PMID 28514442, 33961781]; CDC14B (IntAct/BioGRID) [PMID 27880917]; CDK13 (IntAct/BioGRID) [PMID 32707033]; CDKN2A (BioGRID) [PMID 27323397]; CENPA (BioGRID) [PMID 34079125]; CEP70 (IntAct/BioGRID) [PMID 32296183].
NOP53 interacts with CFTR (IntAct/BioGRID) [PMID 26618866, 35156780]; CIT (BioGRID) [PMID 31586073]; CLTCL1 (IntAct/BioGRID) [PMID 28514442, 33961781]; CNBP (IntAct/BioGRID) [PMID 28514442]; CPSF3 (IntAct/BioGRID) [PMID 24981860]; CPSF4 (BioGRID) [PMID 24981860]; CSNK2A1 (IntAct/BioGRID) [PMID 27705803, 28514442, 33961781]; CSNK2A2 (IntAct/BioGRID) [PMID 27705803]; CSNK2B (BioGRID) [PMID 33961781]; CSTF2 (BioGRID) [PMID 24981860]; CTCF (IntAct/BioGRID) [PMID 28514442]; DAP3 (IntAct/BioGRID) [PMID 28514442]; DDRGK1 (BioGRID) [PMID 32807901]; DDX10 (IntAct/BioGRID) [PMID 28514442]; DDX23 (BioGRID) [PMID 34079125]; DDX27 (IntAct/BioGRID) [PMID 28514442, 33961781]; DDX31 (IntAct/BioGRID) [PMID 28514442]; DDX54 (IntAct/BioGRID) [PMID 28514442, 33961781]; DGCR8 (BioGRID) [PMID 33961781]; DHX30 (IntAct/BioGRID) [PMID 28514442, 32877691, 33961781]; DHX40 (BioGRID) [PMID 34079125]; DKC1 (IntAct/BioGRID) [PMID 28514442, 33961781]; DOT1L (BioGRID) [PMID 35850772]; EBNA1BP2 (IntAct/BioGRID) [PMID 28514442]; EIF2AK2 (IntAct/BioGRID) [PMID 21903422, 32707033].
NOP53 interacts with EIF5B (BioGRID) [PMID 26344197]; EIF6 (BioGRID) [PMID 24778252]; EP300 (BioGRID) [PMID 33742100]; EPHA1 (IntAct/BioGRID) [PMID 35384245]; ESR1 (IntAct/BioGRID) [PMID 31527615]; ESR2 (BioGRID) [PMID 29509190]; ETV3 (IntAct/BioGRID) [PMID 35140242]; EZH2 (BioGRID) [PMID 27634302]; FBL (IntAct/BioGRID) [PMID 29568061, 34079125]; FGFBP1 (BioGRID) [PMID 33961781]; FLT3 (IntAct/BioGRID) [PMID 35384245]; FOXA1 (BioGRID) [PMID 27926873]; FTL (IntAct/BioGRID) [PMID 28514442]; FTSJ3 (IntAct/BioGRID) [PMID 28514442, 33961781]; FYTTD1 (IntAct/BioGRID) [PMID 28514442, 33961781]; GLYR1 (IntAct/BioGRID) [PMID 28514442, 33961781]; GNL2 (IntAct/BioGRID) [PMID 28514442]; GRSF1 (BioGRID) [PMID 32645484]; GTPBP4 (IntAct/BioGRID) [PMID 26344197, 28514442]; H1-1 (BioGRID) [PMID 33961781]; H1-3 (BioGRID) [PMID 33961781]; H1-4 (BioGRID) [PMID 33961781]; H1-7 (BioGRID) [PMID 33961781]; H2BC13 (IntAct/BioGRID) [PMID 30021884]; H2BC5 (IntAct/BioGRID) [PMID 30021884].
NOP53 interacts with HABP4 (BioGRID) [PMID 28695742]; HAP1 (IntAct/BioGRID/HPRD) [PMID 16169070]; HMGB2 (IntAct/BioGRID) [PMID 31694235, 32867128]; HNF4A (BIND) [PMID 14988562]; IFI16 (IntAct/BioGRID) [PMID 25665578, 31665637]; IL17B (BioGRID) [PMID 33961781]; IMP4 (IntAct/BioGRID) [PMID 28514442, 33961781]; INSRR (IntAct/BioGRID) [PMID 35384245]; KLF15 (IntAct/BioGRID) [PMID 35140242]; KLF16 (IntAct/BioGRID) [PMID 35140242]; KLF5 (IntAct/BioGRID) [PMID 35140242]; KLF6 (IntAct/BioGRID) [PMID 35140242]; KLF8 (IntAct/BioGRID) [PMID 35140242]; KLF9 (IntAct/BioGRID) [PMID 35140242]; KRI1 (BioGRID) [PMID 33961781]; KRR1 (BioGRID) [PMID 33961781]; LDHD (IntAct/BioGRID) [PMID 26496610]; LHX2 (IntAct/BioGRID) [PMID 35140242]; LIN28A (BioGRID) [PMID 33961781]; LIN28B (BioGRID) [PMID 33961781]; LYAR (BioGRID) [PMID 33961781]; MAGEB2 (BioGRID) [PMID 33961781]; MAK16 (BioGRID) [PMID 33961781]; MDM2 (BioGRID) [PMID 21988832, 33961781]; MEN1 (BioGRID) [PMID 35850772].
NOP53 interacts with MKI67 (IntAct/BioGRID) [PMID 26949251]; MKRN1 (IntAct/BioGRID) [PMID 28514442, 33961781]; MKRN2 (BioGRID) [PMID 33961781]; MMGT1 (IntAct/BioGRID) [PMID 26496610]; MNDA (IntAct/BioGRID) [PMID 25665578]; MOB3A (BioGRID) [PMID 37536630]; MOB3C (BioGRID) [PMID 37536630]; MOV10 (IntAct/BioGRID) [PMID 28514442, 33961781]; MPHOSPH10 (BioGRID) [PMID 26344197]; MRPS10 (BioGRID) [PMID 33961781]; MRPS18C (IntAct/BioGRID) [PMID 28514442, 33961781]; MRPS2 (BioGRID) [PMID 33961781]; MRPS22 (IntAct/BioGRID) [PMID 28514442]; MRPS25 (BioGRID) [PMID 33961781]; MRPS26 (BioGRID) [PMID 33961781]; MRPS27 (BioGRID) [PMID 33961781]; MRPS33 (BioGRID) [PMID 33961781]; MRPS34 (BioGRID) [PMID 33961781]; MRPS35 (IntAct/BioGRID) [PMID 28514442]; MRPS5 (BioGRID) [PMID 33961781]; MRPS9 (IntAct/BioGRID) [PMID 28514442, 33961781]; MYBBP1A (BioGRID) [PMID 33961781]; MYC (BioGRID) [PMID 30415952, 35013218, 36424410]; MYCN (BioGRID) [PMID 35013218]; NCL (BioGRID) [PMID 27049334].
NOP53 interacts with NEIL1 (BioGRID) [PMID 33961781]; NF2 (BioGRID) [PMID 21167305]; NGRN (IntAct/BioGRID) [PMID 28514442]; NHLH1 (IntAct/BioGRID) [PMID 35140242]; NIFK (BioGRID) [PMID 33961781, 34079125]; NIP7 (BioGRID) [PMID 26344197]; NMNAT1 (IntAct/BioGRID) [PMID 28514442, 33961781]; NOL12 (BioGRID) [PMID 33961781]; NOP2 (IntAct/BioGRID) [PMID 28514442]; NOP56 (BioGRID) [PMID 34079125]; NPM1 (IntAct/BioGRID) [PMID 26186194, 28514442, 33961781]; NPM3 (BioGRID) [PMID 33961781]; NSA2 (IntAct/BioGRID) [PMID 28514442, 33961781]; NSD2 (IntAct/BioGRID) [PMID 28514442, 33961781]; NUP43 (BioGRID) [PMID 37689310]; OAS3 (IntAct/BioGRID) [PMID 30833792]; OASL (BioGRID) [PMID 33961781]; OBSL1 (BioGRID) [PMID 31343991]; OGT (BioGRID) [PMID 32994395]; OSBPL3 (IntAct/BioGRID) [PMID 28514442, 33961781]; OSBPL6 (IntAct/BioGRID) [PMID 28514442, 33961781]; PABPC4L (IntAct/BioGRID) [PMID 28514442, 33961781]; PARP1 (BioGRID) [PMID 34079125]; PCNA (IntAct) [PMID 26030842]; PDGFB (IntAct/BioGRID) [PMID 28514442, 33961781].
NOP53 interacts with PDK4 (IntAct/BioGRID) [PMID 32707033]; PLEKHA4 (BioGRID) [PMID 31091453]; POLR1E (BioGRID) [PMID 34079125]; POLR1G (BioGRID) [PMID 34079125]; PPAN (BioGRID) [PMID 33961781]; PPP1CA (IntAct/BioGRID) [PMID 22321011]; PRKACB (BioGRID) [PMID 34244791]; PRKRA (BioGRID) [PMID 33961781]; PRMT1 (BioGRID) [PMID 22939629]; PRR11 (BioGRID) [PMID 26186194]; PRR3 (IntAct/BioGRID) [PMID 28514442, 33961781]; PSKH1 (IntAct/BioGRID) [PMID 32707033]; PSKH2 (IntAct/BioGRID) [PMID 32707033]; PSMA1 (BioGRID) [PMID 24923447]; PTCD3 (BioGRID) [PMID 33961781]; PTEN (BIND) [PMID 15355975]; PTMA (IntAct) [PMID 27184079]; PUM3 (IntAct/BioGRID) [PMID 26344197, 28514442, 33961781]; PURG (BioGRID) [PMID 33961781]; PYHIN1 (BioGRID) [PMID 28077445]; RAB11A (IntAct/BioGRID) [PMID 29568061]; RAB9A (IntAct/BioGRID) [PMID 29568061]; RARA (BioGRID) [PMID 26186194, 28514442, 33961781]; RBM19 (BioGRID) [PMID 33961781]; RBM28 (IntAct/BioGRID) [PMID 28514442, 33961781].
NOP53 interacts with RBM34 (IntAct/BioGRID) [PMID 28514442]; RBM4B (BioGRID) [PMID 33961781]; REPIN1 (BioGRID) [PMID 33961781]; RHOBTB1 (BioGRID) [PMID 31871319]; RIGI (IntAct/BioGRID) [PMID 27824081]; RNF151 (BioGRID) [PMID 33961781]; RPF2 (IntAct/BioGRID) [PMID 28514442, 33961781]; RPL10 (IntAct/BioGRID) [PMID 26496610]; RPL10A (IntAct/BioGRID) [PMID 28514442]; RPL11 (BioGRID) [PMID 27829214, 33961781]; RPL13 (BioGRID) [PMID 33961781]; RPL13A (BioGRID) [PMID 33961781]; RPL14 (BioGRID) [PMID 26186194, 33961781]; RPL17 (BioGRID) [PMID 33961781]; RPL18A (IntAct/BioGRID) [PMID 28514442, 33961781]; RPL19 (BioGRID) [PMID 33961781]; RPL23A (BioGRID) [PMID 33961781]; RPL26L1 (IntAct/BioGRID) [PMID 28514442, 33961781]; RPL3 (IntAct/BioGRID) [PMID 28514442, 33961781]; RPL30 (BioGRID) [PMID 33961781]; RPL31 (BioGRID) [PMID 33961781, 34079125]; RPL35 (BioGRID) [PMID 33961781]; RPL36 (BioGRID) [PMID 33961781]; RPL37A (IntAct/BioGRID) [PMID 28514442, 33961781]; RPL4 (IntAct/BioGRID) [PMID 28514442, 33961781].
NOP53 interacts with RPL5 (IntAct/BioGRID) [PMID 28514442, 33961781]; RPL7 (BioGRID) [PMID 33961781]; RPL7A (IntAct/BioGRID) [PMID 28514442, 33961781]; RPL7L1 (BioGRID) [PMID 33961781]; RPL8 (BioGRID) [PMID 33961781]; RPLP0 (BioGRID) [PMID 33961781]; RPS10 (BioGRID) [PMID 33961781]; RPS15 (IntAct/BioGRID) [PMID 28514442, 33961781]; RPS19 (BioGRID) [PMID 33961781]; RPS2 (BioGRID) [PMID 33961781]; RPS24 (BioGRID) [PMID 33961781, 34079125]; RPS27A (BioGRID) [PMID 34166715]; RPS3A (IntAct/BioGRID) [PMID 28514442, 33961781]; RPS6 (IntAct/BioGRID) [PMID 29568061, 33961781, 34079125]; RPS6KL1 (IntAct/BioGRID) [PMID 32707033]; RPS8 (BioGRID) [PMID 33961781]; RPS9 (BioGRID) [PMID 33961781]; RPSA (BioGRID) [PMID 33961781]; RPSA2 (BioGRID) [PMID 33961781]; RRP12 (BioGRID) [PMID 26344197]; RRP1B (IntAct) [PMID 20926688]; RRP8 (IntAct/BioGRID) [PMID 28514442, 33961781]; RRS1 (IntAct/BioGRID) [PMID 28514442, 33961781]; RSL1D1 (BioGRID) [PMID 33961781]; SERBP1 (BioGRID) [PMID 28695742].
NOP53 interacts with SIRT7 (BioGRID) [PMID 22586326]; SLX4 (IntAct/BioGRID) [PMID 19596235]; SNRNP40 (BioGRID) [PMID 37689310]; SOX15 (IntAct/BioGRID) [PMID 35140242]; SOX2 (IntAct/BioGRID) [PMID 35140242]; SPTBN1 (BioGRID) [PMID 21866423]; SRPK2 (IntAct/BioGRID) [PMID 26167880, 32707033, 33961781]; SRPK3 (IntAct/BioGRID) [PMID 32707033]; SRSF1 (BioGRID) [PMID 33961781]; SRSF5 (BioGRID) [PMID 33961781]; SRSF6 (BioGRID) [PMID 33961781]; STAU2 (IntAct/BioGRID) [PMID 28514442, 33961781]; SUN2 (IntAct/BioGRID) [PMID 28514442, 33961781]; SURF6 (BioGRID) [PMID 33961781]; SYK (IntAct/BioGRID) [PMID 32707033]; SYMPK (BioGRID) [PMID 24981860]; TEK (IntAct/BioGRID) [PMID 35384245]; TEP1 (BioGRID) [PMID 33961781]; TGOLN2 (IntAct/BioGRID) [PMID 29568061]; THAP3 (BioGRID) [PMID 33961781]; TLX2 (IntAct/BioGRID) [PMID 35140242]; TLX3 (IntAct/BioGRID) [PMID 35140242]; TOLLIP (BioGRID) [PMID 33545068]; TP53 (BioGRID) [PMID 22522597]; TRIM25 (BioGRID) [PMID 29117863].
NOP53 interacts with TRIM27 (IntAct/BioGRID) [PMID 28514442, 33961781]; TRIM71 (IntAct/BioGRID) [PMID 28514442]; TSPYL2 (IntAct/BioGRID) [PMID 28514442, 32296183, 33961781]; UBE3D (BioGRID) [PMID 24981860]; UBTF (BioGRID) [PMID 27729611]; UHMK1 (IntAct/BioGRID) [PMID 32707033]; UIMC1 (IntAct/BioGRID) [PMID 19615732]; UPF1 (IntAct/BioGRID) [PMID 28514442, 33961781]; UPF2 (BioGRID) [PMID 15231747]; USP15 (IntAct/BioGRID) [PMID 27824081]; USP45 (IntAct/BioGRID) [PMID 19615732]; UTP3 (IntAct/BioGRID) [PMID 28514442, 33961781]; UTP4 (BioGRID) [PMID 22939629]; XRCC6 (BioGRID) [PMID 27829214]; YBX1 (IntAct/BioGRID) [PMID 28514442, 33961781]; YTHDC2 (IntAct/BioGRID) [PMID 28514442, 33961781]; ZC3H10 (BioGRID) [PMID 33961781]; ZC3H18 (BioGRID) [PMID 29298432]; ZC3H3 (BioGRID) [PMID 26186194, 33961781]; ZC3HAV1 (IntAct/BioGRID) [PMID 28514442, 33961781]; ZCCHC3 (BioGRID) [PMID 33961781]; ZCCHC9 (IntAct/BioGRID) [PMID 28514442]; ZCRB1 (IntAct/BioGRID) [PMID 28514442, 33961781]; ZNF121 (IntAct/BioGRID) [PMID 28514442]; ZNF16 (IntAct/BioGRID) [PMID 28514442, 33961781].
NOP53 interacts with ZNF189 (IntAct/BioGRID) [PMID 28514442, 33961781]; ZNF330 (BioGRID) [PMID 34079125]; ZNF346 (BioGRID) [PMID 33961781]; ZNF512 (IntAct/BioGRID) [PMID 28514442, 33961781]; ZNF668 (BioGRID) [PMID 33961781]; ZNF692 (BioGRID) [PMID 33961781]; ZNF71 (BioGRID) [PMID 33961781]; ZRANB1 (BioGRID) [PMID 35944360].